Organism: Homo sapiens
Source: LncTarD

Positively regulated targets (8):
- AKT1 (AKT serine/threonine kinase 1): Malignant glioma, cell proliferation(-);cell invasion(-);cell migration(-);apoptosis process(+);PTEN/AKT signaling pathway(+); PMID 31066040
- BCL2L11 (BCL2 like 11): Gastric cancer, cell proliferation(-);cell migration(-); PMID 29742512
- CDKN1A (cyclin dependent kinase inhibitor 1A): Gastric cancer, cell proliferation(-);cell migration(-); PMID 29742512
- FBP1 (fructose-bisphosphatase 1): Cholangiocarcinoma, ceRNA(miR-18a-5p), apoptosis process(+);cell migration(-);cell invasion(-);cell proliferation(-); PMID 33557774
- MIR646 (microRNA 646): Osteosarcoma, cell invasion(+);cell migration(+); PMID 32196384
- PTEN (phosphatase and tensin homolog): Malignant glioma, cell proliferation(-);cell invasion(-);cell migration(-);apoptosis process(+);PTEN/AKT signaling pathway(+); PMID 31066040
- RUNX3 (RUNX family transcription factor 3): Gastric cancer, ceRNA(miR-214-3p), cell proliferation(-);cell migration(-); PMID 29742512
- TP53 (tumor protein p53): Hepatocellular carcinoma, cell cycle(-);apoptosis process(+);cell proliferation(-); PMID 26909858

Negatively regulated targets (2):
- FGF2 (fibroblast growth factor 2): Osteosarcoma, cell invasion(+);cell migration(+); PMID 32196384
- miR-24-3p: Breast cancer, sponge, cell proliferation(-);cell invasion(-);cell growth(-);chemosensitivity(+);WNT/beta-catenin signaling pathway(-); PMID 30787983

Regulator (lncRNA or gene): MT1JP (metallothionein 1J, pseudogene)
